Cell type: Plasmacytoid dendritic cell(pDC), Heart
Species: Mus musculus
Database: CellMarker 2.0
Cell Ontology: CL:0000784
Papers: Single-Cell RNA Sequencing to Dissect the Immunological Network of Autoimmune Myocarditis. Circulation 2020 (PMID 32431172)
Tissue: Heart
Condition: normal

Marker genes (2):
- Ccr9 (C-C motif chemokine receptor 9): experiment (PMID 32431172)
- Klk1 (kallikrein 1): experiment (PMID 32431172)
